phosphatidylinositol phosphate biosynthetic process
Homo sapiens, Harmonizome dataset GO Biological Process Annotations 2023

The process of introducing one or more phosphate groups into a phosphatidylinositol, any glycerophosphoinositol having one phosphatidyl group esterified to one of the hydroxy groups of inositol. (Gene Ontology, GO_0046854)

Link: http://amigo.geneontology.org/amigo/term/GO_0046854
Set type: biological process
Association: gene-biological process associations from curated gene annotations
Measurement: association by literature curation

Genes (45):
- SOCS6 (suppressor of cytokine signaling 6)
- PI4K2A (phosphatidylinositol 4-kinase type 2 alpha)
- PIK3CB (phosphatidylinositol-4,5-bisphosphate 3-kinase catalytic subunit beta)
- PIK3R4 (phosphoinositide-3-kinase regulatory subunit 4)
- PIK3R2 (phosphoinositide-3-kinase regulatory subunit 2)
- PIP4K2B (phosphatidylinositol-5-phosphate 4-kinase type 2 beta)
- PIK3C2B (phosphatidylinositol-4-phosphate 3-kinase catalytic subunit type 2 beta)
- PI4K2B (phosphatidylinositol 4-kinase type 2 beta)
- IP6K3 (inositol hexakisphosphate kinase 3)
- PIK3CG (phosphatidylinositol-4,5-bisphosphate 3-kinase catalytic subunit gamma)
- IP6K1 (inositol hexakisphosphate kinase 1)
- PIK3C2G (phosphatidylinositol-4-phosphate 3-kinase catalytic subunit type 2 gamma)
- PI4KA (phosphatidylinositol 4-kinase alpha)
- P3R3URF (PIK3R3 upstream open reading frame)
- HYCC2 (hyccin PI4KA lipid kinase complex subunit 2)
- PI4KB (phosphatidylinositol 4-kinase beta)
- ITPKA (inositol-trisphosphate 3-kinase A)
- PIP4K2C (phosphatidylinositol-5-phosphate 4-kinase type 2 gamma)
- UVRAG (UV radiation resistance associated)
- PIK3R1 (phosphoinositide-3-kinase regulatory subunit 1)
- EFR3A (EFR3 homolog A)
- PIK3C3 (phosphatidylinositol 3-kinase catalytic subunit type 3)
- ITPKC (inositol-trisphosphate 3-kinase C)
- PIK3CD (phosphatidylinositol-4,5-bisphosphate 3-kinase catalytic subunit delta)
- PIP4K2A (phosphatidylinositol-5-phosphate 4-kinase type 2 alpha)
- ITPKB (inositol-trisphosphate 3-kinase B)
- SMG1 (SMG1 nonsense mediated mRNA decay associated PI3K related kinase)
- SOCS1 (suppressor of cytokine signaling 1)
- PIK3C2A (phosphatidylinositol-4-phosphate 3-kinase catalytic subunit type 2 alpha)
- IP6K2 (inositol hexakisphosphate kinase 2)
- SOCS7 (suppressor of cytokine signaling 7)
- CISH (cytokine inducible SH2 containing protein)
- EFR3B (EFR3 homolog B)
- TTC7B (tetratricopeptide repeat domain 7B)
- TMEM150A (transmembrane protein 150A)
- ATG14 (autophagy related 14)
- PIK3CA (phosphatidylinositol-4,5-bisphosphate 3-kinase catalytic subunit alpha)
- TTC7A (tetratricopeptide repeat domain 7A)
- SLA2 (Src like adaptor 2)
- SOCS5 (suppressor of cytokine signaling 5)
- PIK3R3 (phosphoinositide-3-kinase regulatory subunit 3)
- BECN1 (beclin 1)
- SOCS3 (suppressor of cytokine signaling 3)
- SOCS2 (suppressor of cytokine signaling 2)
- HYCC1 (hyccin PI4KA lipid kinase complex subunit 1)
